Organism: Homo sapiens
Source: MSigDB 2026.2.Hs, GO biological process

Members (43):
CD80, IRF4, CD86, NLRP3, JAK3, NFKBIZ, SMAD7, OPA1, CD69, ZC3H12A, IL23A, SOCS5, TNFSF4, EP300, RC3H2, IL18, STAT5A, IL12B, LOXL3, MALT1, NFKBID, RC3H1, IL12RB1, BATF, HLA-DRB1,
MIR21, PRKCZ, ANXA1, JUNB, FOXP3, BRD2, IL23R, IL2, TNFSF18, LGALS1, GPR65, RARA, BRD4, CCL19, TBX21, IL27, HLA-DRA, ASCL2

Set: GOBP_REGULATION_OF_T_HELPER_CELL_DIFFERENTIATION
regulation of T-helper cell differentiation
Exact source: GO:0045622
